Organism: Homo sapiens
Source: miEAA, miRPathDB GO Molecular function mature

microRNAs (28):
- hsa-miR-548ab
- hsa-miR-548g-5p
- hsa-miR-548y
- hsa-miR-548ae-5p
- hsa-miR-548aj-5p
- hsa-miR-9-5p
- hsa-miR-548ap-5p
- hsa-miR-548d-5p
- hsa-miR-548ak
- hsa-miR-548bb-5p
- hsa-miR-559
- hsa-miR-548as-5p
- hsa-miR-548c-5p
- hsa-miR-548au-5p
- hsa-miR-548w
- hsa-miR-548a-5p
- hsa-miR-548b-5p
- hsa-miR-548x-5p
- hsa-miR-548j-5p
- hsa-miR-548aq-5p
- hsa-miR-548am-5p
- hsa-miR-548i
- hsa-miR-548ay-5p
- hsa-miR-548ad-5p
- hsa-miR-548o-5p
- hsa-miR-548f-5p
- hsa-miR-548ar-5p
- hsa-miR-548h-5p

microRNA set: methylenetetrahydrofolate dehydrogenase (NAD+) activity
